Organism: Rattus norvegicus
Source: Gene Ontology annotations
Aspect: biological process
Evidence codes: IEA electronic annotation; ISO sequence orthology; ISS sequence or structural similarity

Genes annotated directly (8):
- Notch1 (notch receptor 1): involved in, IEA; ISO
- Tgfbr1 (transforming growth factor, beta receptor 1): involved in, ISO
- Lrp2 (LDL receptor related protein 2): involved in, ISS; ISO
- Vegfa (vascular endothelial growth factor A): involved in, ISO
- Arid2 (AT-rich interaction domain 2): acts upstream of or within, ISO
- Nrp1 (neuropilin 1): involved in, IEA; ISO
- Hand2 (heart and neural crest derivatives expressed 2): acts upstream of or within, ISO
- Tbx1 (T-box transcription factor 1): acts upstream of or within, ISO

GO term: coronary artery morphogenesis
The process in which the anatomical structures of coronary arteries are generated and organized. Coronary arteries are blood vessels that transport blood to the heart muscle.
Identifier: GO:0060982
Parent terms: is a artery morphogenesis; is a coronary vasculature morphogenesis
